LIFR-AS1 (LIFR antisense RNA 1)
Homo sapiens, LncTarD

Positively regulated targets (4):
- NFIA (nuclear factor I A): Osteosarcoma, ceRNA(miR-29a), apoptosis process(-);cell proliferation(+);cell invasion(+); PMID 33794884
- COL1A2 (collagen type I alpha 2 chain): Gastric cancer, ceRNA(miR-29a-3p), cell proliferation(+);cell invasion(+);cell migration(+);apoptosis process(-); PMID 33407453
- TNFAIP3 (TNF alpha induced protein 3): Colorectal cancer, ceRNA(miR-29a), chemoresistance(+);cell proliferation(+);apoptosis process(-); Colorectal cancer, ceRNA(miR-29a), photodynamic therapy resistance(+);cell proliferation(+);apoptosis process(-); PMID 29807108
- VEGFA (vascular endothelial growth factor A): Pancreatic cancer, ceRNA(miR-150-5p), cell proliferation(+);cell migration(+);cell invasion(+); PMID 34658294
